Organism: Mus musculus
Source: Gene Ontology annotations
Aspect: biological process
Evidence codes: IBA biological aspect of ancestor; IEA electronic annotation; IMP mutant phenotype; ISO sequence orthology; ISS sequence or structural similarity

Genes annotated directly (4):
- Cd19 (CD19 antigen): involved in, IMP PMID:9382888; ISS; ISO
- Fcmr (Fc fragment of IgM receptor): involved in, IMP PMID:28135254
- Gcsam (germinal center associated, signaling and motility): involved in, IEA; IBA; ISO
- Lyn (Lyn proto-oncogene, Src family tyrosine kinase): involved in, IMP PMID:11672542; IBA

Further genes annotated to more specific terms (16):
Cd22, Cd300a, Cd5, Cd72, Cd81, Cmtm3, Fcrl5, Foxp1, Gps2, Lpxn, Nfam1, Plcl2, Prkch, Ptpn6, Slc39a10, Stap1

GO term: regulation of B cell receptor signaling pathway
Any process that modulates the frequency, rate or extent of signaling pathways initiated by the cross-linking of an antigen receptor on a B cell.
Identifier: GO:0050855
Synonyms: regulation of B cell receptor signalling pathway; regulation of B lymphocyte receptor signaling pathway; regulation of B lymphocyte receptor signalling pathway; regulation of B-cell receptor signaling pathway; regulation of B-cell receptor signalling pathway; regulation of B-lymphocyte receptor signaling pathway
Parent terms: is a regulation of antigen receptor-mediated signaling pathway
Regulates: regulates B cell receptor signaling pathway
Child terms with annotated genes: negative regulation of B cell receptor signaling pathway (10); positive regulation of B cell receptor signaling pathway (7)
